MP_ABSENT_MEIBOMIAN_GLANDS
Mus musculus, MSigDB 2026.2.Mm, Mammalian Phenotype Ontology

missing meibomian glands

Exact source: MP:0006236

Members (8):
- Adam17 (a disintegrin and metallopeptidase domain 17)
- Ash1l (ASH1 like histone lysine methyltransferase)
- Ctnnb1 (catenin beta 1)
- Eda (ectodysplasin-A)
- Edar (ectodysplasin-A receptor)
- Edaradd (EDAR associated via death domain)
- Ppp1r13l (protein phosphatase 1, regulatory subunit 13 like)
- Twist2 (twist basic helix-loop-helix transcription factor 2)
